Gene class: Blood expression cluster 30: Non-specific - DNA binding
Species: Homo sapiens
Database: Human Protein Atlas

Genes (263):
RRS1, GRAMD2B, FUBP3, OSCP1, WDR5, CEP250, ARMCX5, VPS13C, KMT2B, LSM2, DHODH, SERPIND1, SMIM26, ZNF621, PNP, PIGP, KLHL42, ZNF584, TUBG2, NACA2, POMK, TMEM192, SNUPN, MTMR1, TAF1,
CHD4, COA1, CARMIL1, RPL6, CAMKMT, TENT4A, ARHGAP35, MICALL1, MSANTD4, MYBBP1A, GOLGB1, ENSG00000268750, EARS2, LRRC42, NPM3, CDYL, SCD, HLCS, TM7SF2, C5orf34, RRP1, CARMIL2, SDK2, NDUFAF7, UFSP1,
VPS13D, CYP2J2, B4GALT1, H2BC8, GNL3, HSPE1, MMAB, BAZ1B, MRPL20, TARDBP, PGBDF, SH3BGR, CCDC102B, PDILT, GSPT2, HNRNPUL2, TNPO2, TSPYL2, NUCLEOLIN, NISCH, DYNC2I1, ESR2, IRF2BPL, PEX6, NUP210,
RBIS, GCSH, ZNF135, RECQL5, SLC5A3, ZNF783, TBL1XR1, SYCE1, STT3B, CUL7, ABL1, GLRX5, CYP2E1, POLR1C, PFDN6, THUMPD2, MON2, LMLN, POLR1G, PAK1IP1, TMOD4, NAT10, METTL1, DBNDD2, UBXN8,
MYO9A, C4BPB, SLC26A2, ZNF480, AOPEP, SNRPN, DYNLRB2, ZKSCAN1, HIVEP1, CDKL3, CTU2, HNRNPA2B1, OR3A2, NRIP1, TRAPPC9, SLX4IP, APEX1, PTCH2, ME3, TBC1D2B, THAP7, TTC3, HNRNPD, USP9Y, MEPCE,
TMEM120B, CDK4, NAA25, TARBP1, PATZ1, PDCD2L, FASTKD2, PTPRM, PLXND1, HNRNPU, UBTF, C1orf159, TP53BP2, SDHAF1, GAL3ST4, POM121, PTGR2, MTAP, WWOX, EXD2, NT5C1B, LRRCC1, TMEM276, PPT2, DNAJB4,
ARRDC5, ZFY, ZNF514, ZNF491, MRTO4, ZNF497, ZNF598, SLC4A5, MCAT, GLIPR1L2, MAPK8, SLC7A6, SPMIP4, NSUN4, TAF1C, ADNP2, PUS7L, RPH3AL, RPLP0, IPO4, C8orf88, RPAP1, PCBP2, POLR1A, ST7L,
CCDC51, NFE2L3, ELAPOR2, NKAPD1, ZFP41, FAM120C, SRPRB, ARFGEF2, DDI2, SKIC3, SLC67A2, SALL2, NUCB2, CHD3, SDHAF3, ACBD6, ZNF696, FBXL22, NR2C1, CDC7, MYL5, TBCK, HSD17B12, TMIGD2, TWSG1,
MAGOHB, MT-ND5, CUL4B, KRI1, IREB2, CEP68, ARMC5, TBC1D24, CEP350, TTC14, TTC12, TOMM20, UBAC2, ITGB4, PDSS1, TUBGCP5, TANC2, MROH8, ZNF852, GRWD1, MT-CO3, GTF2H4, TIGD6, PEX5, MYL3,
MIX23, C1orf74, PLCXD2, GAREM1, USP34, DHX29, ATP10A, ZNF124, ATXN2L, ERH, DNMT1, ZNF354B, RPS24, TRIM61, FZD3, LRRC58, LIG3, KTN1, UFL1, TWNK, UTP20, UBFD1, SLC38A2, CA11, CENATAC,
GPATCH8, KHSRP, SURF6, CERCAM, ADAMTS4, METTL25, SC5D, TTLL12, GTF3C3, DDX55, ANKRD17, XIAP, ZNF839
